Structure: cytotrophoblast
Species: Mus musculus
Database: Alliance of Genome Resources curated wild-type expression
Identifier: EMAPA:16067
Parent terms: part of ectoplacental cone; part of trabecular cord
Aspect: anatomical structure

Genes expressed here (10):
- Lamb1 (laminin B1): (TS17, RNA in situ) PMID:8286607; (TS19, RNA in situ) PMID:8286607; 1 more
- Dsp (desmoplakin): (TS10, immunohistochemistry) PMID:16086310
- Prss8 (serine protease 8 (prostasin)): (TS15, RNA in situ) PMID:17174946
- H19 (H19, imprinted maternally expressed transcript): (TS12, RNA in situ) PMID:8575319
- Nid1 (nidogen 1): (TS13, RNA in situ) PMID:8286607; (TS15, RNA in situ) PMID:8286607; 3 more
- Kazn (kazrin, periplakin interacting protein): (TS10, immunohistochemistry) PMID:16086310
- Spint1 (serine protease inhibitor, Kunitz type 1): (TS15, RNA in situ) PMID:17174946; (TS17, immunohistochemistry) PMID:23467409
- Lamc1 (laminin, gamma 1): (TS19, RNA in situ) PMID:8286607; (TS17, RNA in situ) PMID:8286607
- Cdx2 (caudal type homeobox 2): (TS11, immunohistochemistry) PMID:8573715
- St14 (suppression of tumorigenicity 14 (colon carcinoma)): (TS15, RNA in situ) PMID:17174946
